Disease: autosomal dominant nonsyndromic deafness 34
Species: Homo sapiens
Database: Rat Genome Database disease ontology annotations
Description: An autosomal dominant nonsyndromic deafness that has material basis in heterozygous mutation in the NLRP3 gene on chromosome 1q44.
Identifier: DOID:0080270
Synonyms: autosomal dominant deafness 34 with or without inflammation; DFNA34
Parent terms: is a autosomal dominant nonsyndromic deafness
Evidence codes: IAGP association of genotype and phenotype

Genes annotated directly (1):
- NLRP3 (NLR family pyrin domain containing 3): IAGP from OMIM; IAGP from ClinVar PMID:11687797; IAGP from ClinVar PMID:21109514; 3 more
